Lymphoproliferative syndrome X-linked 1
Homo sapiens, Enrichr library Rare Diseases AutoRIF ARCHS4 Predictions

Set type: genes associated with a disease
Resource: https://amp.pharm.mssm.edu/geneshot/

Genes (200):
NADK, TMC6, VASP, LYN, DEF6, FGD3, WAS, DOCK2, KLF13, CORO7, APBB1IP, MYD88, MYO1F, HLA-A, GMIP, SPI1, IL10RA, MGAT1, PARP10, ADA2, OGFR, SH3BP1, PLCB2, CD3E, LITAF,
TNFRSF1B, STK10, GRK2, LILRB3, SMAP2, PPP1R18, MX2, HLA-B, TNIP1, CCR1, TNFAIP8, TCIRG1, JAK3, RHOG, AOAH, ADCY7, PTPRC, EHD1, PPM1M, ARAP1, STAT5A, CSK, OSCAR, AP5B1, CASP4,
NLRC5, NCF1B, IKZF1, ELF4, PIK3R5, NCF4, SELPLG, CYBA, NBEAL2, TAGAP, CSF2RB, SHKBP1, PILRA, CYTH4, STX11, VAV1, GPSM3, MOB3A, GRK6, TLR8, PLEKHO2, TYK2, HCK, TMC8, ICAM3,
TRAF1, B2M, COTL1, PIK3AP1, STXBP2, CDC42SE1, RNF19B, IRF5, IL4R, CD48, NFKB2, GNAI2, NCF2, SIGLEC9, ARHGAP4, TFEB, MAN2B1, ARRB2, PSD4, WIPF1, BTN3A1, AKNA, MYO1G, TNFRSF14, ABTB1,
IRF1, CD4, RUNX3, FGR, LCP2, BCL3, ARHGAP25, LILRB2, ADORA2A, MYO9B, SIPA1, TBC1D10C, RIN3, C5AR1, RPS6KA1, DOCK8, ISG20, RASAL3, EFHD2, RAC2, PTAFR, IL6R, DOK2, SLC15A3, LCP1,
ADGRE2, HLA-E, NCF1, MPEG1, FMNL1, TGFB1, DHX58, ARHGAP27, STAT6, HLA-C, TRIM25, PRKCD, HCLS1, RELB, PTPN6, NCKAP1L, NOD2, ARHGAP30, TNFAIP2, DENND1C, DOK3, NFKB1, SQOR, LILRA6, ADGRE5,
RASSF5, PTK2B, NCF1C, DPEP2, TLR2, CD53, SBNO2, PSTPIP1, RASGRP2, FERMT3, PARVG, IL17RA, CYTH1, CD37, RNF166, UNC93B1, CFP, ALOX5, ARHGEF1, CCDC88B, GBP2, ARHGAP9, VSIR, EHBP1L1, THEMIS2,
LAPTM5, NFAM1, ADAM8, SUN2, SECTM1, ARHGAP45, APOBR, CCR5, ARPC1B, LILRB1, LSP1, TYMP, CORO1A, ITGAL, NINJ1, EVI2B, TAP1, CTSS, LRRC25, PIK3CD, LGALS9, ITGAX, IL16, SASH3, IRF9
